Organism: Homo sapiens
Source: Harmonizome dataset GeneRIF Biological Term Annotations
Set type: biological term
Association: gene-biological term associations from literature-supported statements describing functions of genes
Measurement: association by literature curation

Genes (7):
TSHR, LHB, CGA, LHCGR, INSL3, FSHR, GIPC1

Gene list: lutropin
